# PD218978

Organism: Homo sapiens
Source: Probes & Drugs

Targets (8):
- CACNA1F (calcium voltage-gated channel subunit alpha1 F): biochemical pActivity 10.34
- ADORA2A (adenosine A2a receptor): biochemical pActivity 4.74
- ADORA3 (adenosine A3 receptor): cellular pActivity 5.6
- CACNA1C (calcium voltage-gated channel subunit alpha1 C): biochemical pActivity 10.34
- ADORA1 (adenosine A1 receptor): biochemical pActivity 5.48
- CACNA1S (calcium voltage-gated channel subunit alpha1 S): biochemical pActivity 10.34
- CACNA1D (calcium voltage-gated channel subunit alpha1 D): biochemical pActivity 10.34
- TMEM201 (transmembrane protein 201): biochemical pActivity 4.53
